Organism: Homo sapiens
Source: Rat Genome Database Pathway Ontology annotations
Evidence codes: ISO sequence orthology; ISS sequence or structural similarity

Genes annotated directly (7):
- UBE2I (ubiquitin conjugating enzyme E2 I): ISS PMID:11020223
- SNCA (synuclein alpha): ISS PMID:14556719
- UBE2D3 (ubiquitin conjugating enzyme E2 D3): ISO PMID:11020223
- UBE2N (ubiquitin conjugating enzyme E2 N): ISO PMID:11020223
- UBE2D2 (ubiquitin conjugating enzyme E2 D2): ISS PMID:11020223
- UBE2D4 (ubiquitin conjugating enzyme E2 D4): ISO PMID:11020223
- UBE2G1 (ubiquitin conjugating enzyme E2 G1): ISO PMID:11020223

Pathway: altered ubiquitin/proteasome degradation pathway
An ubiquitin/proteasome degradation pathway that deviates from what its normal course should be. Aberrations in the pathway have been implicated in a number of diseases. Examples include certain malignancies, disorders of the immune and inflammatory responses and neurodegeneration.
Identifier: PW:0000294
Parent terms: is a ubiquitin/proteasome degradation pathway; is a altered ubiquitin, ubiquitin-like degradation pathway
